Gene set: ccne1
Species: Homo sapiens
Database: Harmonizome dataset GeneRIF Biological Term Annotations
Description: cyclin E1. The protein encoded by this gene belongs to the highly conserved cyclin family, whose members are characterized by a dramatic periodicity in protein abundance through the cell cycle. Cyclins function as regulators of CDK kinases. Different cyclins exhibit distinct expression and degradation patterns which contribute to the temporal coordination of each mitotic event. This cyclin forms a complex with and functions as a regulatory subunit of CDK2, whose activity is required for cell cycle G1/S transition. This protein accumulates at the G1-S phase boundary and is degraded as cells progress through S phase. Overexpression of this gene has been observed in many tumors, which results in chromosome instability, and thus may contribute to tumorigenesis. This protein was found to associate with, and be involved in, the phosphorylation of NPAT protein (nuclear protein mapped to the ATM locus), which participates in cell-cycle regulated histone gene expression and plays a critical role in promoting cell-cycle progression in the absence of pRB. Two alternatively spliced transcript variants of this gene, which encode distinct isoforms, have been described. Two additional splice variants were reported but detailed nucleotide sequence information is not yet available. [provided by RefSeq, Jul 2008] (NCBI Entrez Gene Database, 898)
Set type: biological term
Association: gene-biological term associations from literature-supported statements describing functions of genes
Measurement: association by literature curation

Genes (12):
- AURKA (aurora kinase A)
- BRCA1 (BRCA1 DNA repair associated)
- CCNE1 (cyclin E1)
- CDK2 (cyclin dependent kinase 2)
- FBXW7 (F-box and WD repeat domain containing 7)
- IGH (immunoglobulin heavy locus)
- MIR132 (microRNA 132)
- MIR151A (microRNA 151a)
- MIR497 (microRNA 497)
- MIR7-1 (microRNA 7-1)
- MYCN (MYCN proto-oncogene, bHLH transcription factor)
- SOX2 (SRY-box transcription factor 2)
